Relations of Homo sapiens UGT3A2 in curated interaction databases, through Pathway Commons

UGT3A2 interacts with ACAT1 (BioGRID) [PMID 26344197]; C1orf54 (BioGRID) [PMID 33961781]; CHRNA4 (BioGRID) [PMID 33961781]; CHRNB4 (BioGRID) [PMID 33961781]; CHRNE (BioGRID) [PMID 33961781]; CLEC12B (BioGRID) [PMID 33961781]; DPM2 (BioGRID) [PMID 33961781]; FUT1 (IntAct/BioGRID) [PMID 28514442, 33961781]; HFE (BioGRID) [PMID 33961781]; HTR3A (IntAct/BioGRID) [PMID 28514442, 33961781]; HTR3B (BioGRID) [PMID 33961781]; HTR3C (IntAct/BioGRID) [PMID 26186194, 28514442, 33961781]; MPPE1 (IntAct/BioGRID) [PMID 28514442, 33961781]; NCEH1 (IntAct/BioGRID) [PMID 28514442, 33961781]; PIGR (BioGRID) [PMID 34638806]; PSCA (BioGRID) [PMID 33961781]; PTCH1 (IntAct/BioGRID) [PMID 26186194, 28514442, 33961781]; SCGB2A2 (BioGRID) [PMID 33961781]; ST14 (BioGRID) [PMID 33961781].